Organism: Mus musculus
Source: Gene Ontology annotations
Aspect: biological process
Evidence codes: IMP mutant phenotype

Genes annotated directly (2):
- Col27a1 (collagen, type XXVII, alpha 1): acts upstream of or within, IMP PMID:22206015
- Poc1a (POC1 centriolar protein A): acts upstream of or within, IMP PMID:26496357

Further genes annotated to more specific terms (6):
Sox9 Rarg Cst5 Ext1 Ctdspl2 Tgfbr2

GO term: growth plate cartilage chondrocyte development
The progression of a growth plate cartilage chondrocyte over time from after its fate commitment to the mature cell.
Identifier: GO:0003431
Parent terms: is a chondrocyte development involved in endochondral bone morphogenesis; part of growth plate cartilage chondrocyte differentiation
Child terms with annotated genes: growth plate cartilage chondrocyte growth (6)
